Organism: Rattus norvegicus
Source: Gene Ontology annotations
Aspect: biological process
Evidence codes: ISS sequence or structural similarity

Genes annotated directly (1):
- Emp2 (epithelial membrane protein 2): involved in, ISS

Further genes annotated to more specific terms (58):
- Adarb1 (adenosine deaminase, RNA-specific, B1)
- Adcy8 (adenylate cyclase 8)
- Adcyap1 (adenylate cyclase activating polypeptide 1)
- Akap13 (A-kinase anchoring protein 13)
- Als2 (alsin Rho guanine nucleotide exchange factor ALS2)
- Apc (APC regulator of WNT signaling pathway)
- C1qtnf9 (C1q and TNF related 9)
- Cacul1 (CDK2-associated, cullin domain 1)
- Cdk12
- Cdk5rap1 (CDK5RAP1 mitochondrial tRNA methylthiotransferase)
- Cdk5rap3 (CDK5 regulatory subunit associated protein 3)
- Ceacam1 (CEA cell adhesion molecule 1)
- Chp1 (calcineurin-like EF-hand protein 1)
- Cib1 (calcium and integrin binding 1)
- Dnaja1 (DnaJ heat shock protein family (Hsp40) member A1)
- Dstyk
- Ereg (epiregulin)
- Errfi1 (ERBB receptor feedback inhibitor 1)
- Fgd4 (FYVE, RhoGEF and PH domain containing 4)
- Fgf1 (fibroblast growth factor 1)
- Fgr
- Gas6 (growth arrest specific 6)
- Gskip (GSK3B interacting protein)
- Hmga2 (high mobility group AT-hook 2)
- Jak2
- Jtb (jumping translocation breakpoint)
- Lep (leptin)
- Lyn
- Map3k7
- Mapk8ip1
- Midn (midnolin)
- Mt3 (metallothionein 3)
- Nherf1 (NHERF family PDZ scaffold protein 1)
- Nrg1 (neuregulin 1)
- Pdcd10 (programmed cell death 10)
- Pdcd4 (programmed cell death 4)
- Pdgfb (platelet derived growth factor subunit B)
- Pdgfrb (platelet derived growth factor receptor beta)
- Ppia (peptidylprolyl isomerase A)
- Ppial4d (peptidylprolyl isomerase A (cyclophilin A)-like 4D)
- Psmd10 (proteasome 26S subunit, non-ATPase 10)
- Ptk2b
- Ptprc (protein tyrosine phosphatase, receptor type, C)
- Rap1a (RAP1A, member of RAS oncogene family)
- Rap2b (RAP2B, member of RAS oncogene family)
- Rapgef2 (Rap guanine nucleotide exchange factor 2)
- Rb1 (RB transcriptional corepressor 1)
- Reln (reelin)
- Rgs14 (regulator of G-protein signaling 14)
- Rhoa (ras homolog family member A)
- Spdya (speedy/RINGO cell cycle regulator family member A)
- Srcin1
- Stk11
- Strada (STE20 related adaptor alpha)
- Tab2
- Thy1 (Thy-1 cell surface antigen)
- Trib3 (tribbles pseudokinase 3)
- Zgpat (zinc finger CCCH-type and G-patch domain containing)

GO term: regulation of kinase activity
Any process that modulates the frequency, rate or extent of kinase activity, the catalysis of the transfer of a phosphate group, usually from ATP, to a substrate molecule.
Identifier: GO:0043549
Parent terms: is a regulation of phosphorylation; is a regulation of transferase activity
Child terms with annotated genes: negative regulation of kinase activity (22); positive regulation of kinase activity (36); regulation of lipid kinase activity (1); regulation of protein kinase activity (56)
